Factor: TRMT112 (tRNA methyltransferase activator subunit 11-2)
Species: Homo sapiens
Database: ChIP-Atlas target genes
Method: ChIP-seq peaks within 1 kb of the transcription start site, averaged over public experiments; at most 1,000 genes are listed

Genes ranked by mean peak score (15):
KMT2A, PAXBP1, ELMOD1, ZNF76, YJU2, HSPE1-MOB4, HSPE1, HSPD1, MAP3K12, CFAP418, ZFP64, FBXO31, RPS29, POLR3E, ZNF143
